GO term: cardiocyte differentiation
Species: Sus scrofa
Database: Gene Ontology annotations
Description: The process in which a relatively unspecialized cell acquires the specialized structural and/or functional features of a cell that will form part of the cardiac organ of an individual.
Identifier: GO:0035051
Synonyms: cardiac cell differentiation; heart cell differentiation
Parent terms: is a cell differentiation; part of heart development
Child terms with annotated genes: cardiac septum cell differentiation (2); cardiac endothelial cell differentiation (2); cardioblast differentiation (7); cardiac cell development (24); cardiac muscle cell differentiation (30); cardiac cell fate commitment (6); cardiac vascular smooth muscle cell differentiation (3); cardiac neural crest cell differentiation involved in heart development (6); endocardial cushion cell differentiation (1)
Aspect: biological process
Evidence codes: IEA electronic annotation; ISS sequence or structural similarity

Genes annotated directly (2):
- MYOCD (myocardin): involved in, IEA
- MEF2C (myocyte enhancer factor 2C): involved in, ISS

Further genes annotated to more specific terms (43):
ALPK2, ALPK3, ASB2, BMP10, BMP2, CDC42, CSRP3, ECE2, EDN1, EDNRA, F1RTW1, GATA6, GREM1, HAND2, HEY2, IRX3, ISL1, JAG1, KDM6B, LRRC10, MAML1, MESP1, MTOR, MYLK3, NEB,
NEBL, NKX2-6, NOTCH1, NRAP, PDGFRA, PDGFRB, PITX2, PRICKLE1, PROX1, SHOX2, SIK1, SMAD4, SOX17, SRF, TBX18, TBX5, TGFB2, WNT3A
